GO term: glycerol-3-phosphate metabolic process
Species: Pseudomonas aeruginosa PAO1
Database: Gene Ontology annotations
Description: The chemical reactions and pathways involving glycerol-3-phosphate, a phosphoric monoester of glycerol.
Identifier: GO:0006072
Synonyms: glycerol-3-phosphate metabolism
Parent terms: is a alditol phosphate metabolic process
Child terms with annotated genes: glycerol-3-phosphate biosynthetic process (1); glycerol-3-phosphate catabolic process (3)
Aspect: biological process
Evidence codes: IBA biological aspect of ancestor; IEA electronic annotation

Genes annotated directly (1):
- gpsA (glycerol-3-phosphate dehydrogenase): involved in, IEA; IBA

Genes annotated directly: involved in, IEA (4):
glpD glpK PA3025 PA3579
